Abnormal Cranial Flexure Morphology MP:0004203
Mus musculus, Enrichr library MGI Mammalian Phenotype Level 4 2024

Set type: genes associated with a phenotype
Resource: http://www.informatics.jax.org/

Genes (9):
Apaf1, C2cd3, Erbb3, Ift57, Ift88, Intu, Rest, Ttbk2, Wnt1
